apolipoprotein a-i
Homo sapiens, Harmonizome dataset GAD Gene-Disease Associations

Set type: disease
Association: gene-disease associations curated from genetic association studies
Measurement: genetic association by data aggregation from genome-wide association and other genetic association studies

Genes (10):
ARMS2 BTBD16 CETP DLEU7 PDE4D PPP2R2B RPLP2 RSPO2 TMOD2 TMOD3
